uridine transmembrane transporter activity
Gallus gallus, Gene Ontology annotations

Enables the transfer of uridine, uracil riboside, from one side of a membrane to the other.

Identifier: GO:0015213
Parent terms: is a pyrimidine nucleoside transmembrane transporter activity
Aspect: molecular function
Evidence codes: IEA electronic annotation

Genes annotated directly (3):
- SLC28A3 (solute carrier family 28 member 3): enables, IEA
- SLC29A1 (solute carrier family 29 member 1): enables, IEA
- SLC29A3 (solute carrier family 29 member 3): enables, IEA
